Essential Thrombocytemia_Thrombocyte_GSE2006
Homo sapiens, Harmonizome dataset GEO Signatures of Differentially Expressed Genes for Diseases

Study: GSE2006
Link: http://www.ncbi.nlm.nih.gov/geo/query/acc.cgi?acc=GSE2006
Set type: disease perturbation
Association: gene-disease associations by differential expression of gene following disease perturbation
Measurement: gene expression by microarray

Increased expression (300):
DESI1, ADIPOR2, EIF5, PSMA7, HDAC3, ST13, NRBP1, SF3A1, KPNB1, RAB6B, GGT1, STX1A, RBM39, QTMAN, BAP1, KATNB1, CTNS, CKB, QSOX1, LAMP1, SAE1, SURF1, AKR7A2, EDF1, GRN,
DCTN4, RWDD1, ISCA1, RAP1GDS1, PRKCSH, DPY19L1, PCYT1B, COX5B, DCTN3, FAM50A, FAH, RNF10, PCIF1, CACYBP, HECA, VPS8, DCAF6, MED16, CTSB, SHFL, VDAC1, RALY, PNP, FHL2, NTAN1,
CSNK1A1, TBPL1, MMP24, MEIS3P1, ABHD4, PCMT1, ARF4, EIF4H, SLC38A12, KTN1, SSX2IP, CUTA, PSMD6, FKBP1B, AP2B1, RABGEF1, IFITM2, CD63, S100A10, ATP5MJ, PDE2A, SLC66A1, PMF1, DDX41, SDR39U1,
ACADVL, REEP5, KIF24, CAPN11, ZMIZ2, TMEM59, SLC39A1, TXNL4B, FCGR2C, YY1AP1, TSPAN13, CRYM, GRSF1, SLBP, RAB4B, AP3D1, ARHGAP1, UPF3A, COX7A2, CLCN4, ARL8B, ATG12, NDUFA8, CYB5R4, DBN1,
LARP1, NEK4, EIF1, TPP2, RBMS1, STAT6, UBE2D3, PRMT2, MATR3, PEA15, DDRGK1, HBE1, CTNNA1, YWHAQ, UXT, PFKM, LRRC59, C6orf62, PBLD, CAV2, CALCOCO2, MRPL49, MAN2A2, ITGAM, LY6G6D,
ARL2, OGDH, RDH11, MAP3K11, ASF1B, LAT2, C9orf78, OR7E38P, MTHFD2L, ATP6V0E1, POLR2I, MCM6, PXMP4, ANXA4, ECPAS, CHMP5, CST2, BAMBI, NRDC, RRAGC, COL6A3, PAM, DAZAP1, TAOK3, HNRNPA2B1,
USP25, KRT18, KCTD13, UBE3B, COX6C, MGST3, STRAP, CDK16, PNO1, ATP5PB, PSMF1, SNAP29, ANK1, MGAT5, HDLBP, TOM1L1, CD36, ATP6V1B2, PRKCA, DERA, KLHDC3, WIPI2, CSDE1, DAP, DIDO1,
LGALS8, SERPING1, NPRL3, STOM, RAB13, GPI, ITGA2B, PDLIM5, RHEB, RTRAF, ZNF592, LAPTM4B, DPYD, RAB5IF, NOS1AP, CREG1, CUL4B, PROS1, DSTN, NCKAP1, UBE2B, ATP6AP2, ECM1, DNAJC9, SARS1,
PIM1, CLCN3, UBE2L3, VPS37C, TKFC, TBC1D9B, RPS6KA5, NEK7, CEACAM4, CD164, SRSF9, WDR1, AK1, YIPF1, GSTK1, FKBP8, EXT2, DARS1, CHST6, FIBP, COX4I1, AMZ2, DCP2, LGALS3BP, ICAM2,
RDX, GTF3A, FIS1, CACNA1I, COPS4, SIDT1, HLA-F, SCML2, SLC3A2, PCYOX1L, HPS1, FLII, CDC16, MAN2C1, DYNLT1, NDUFV2, PECAM1, JUNB, ITPRID2, COL10A1, BTBD1, XPNPEP1, SFXN3, ASAH1, NARS1,
BAG1, NID1, TCEAL9, STAT5B, SLC25A3, PPP1CA, PDHA1, DNAJC7, TMEM109, MBTPS1, NECAB3, TERF2IP, POLR2G, MXD4, USP39, GLRX5, H2AZ2, DDAH1, SLCO3A1, ABLIM1, MAPK10, G6PC3, SERPINI1, JOSD1, M6PR,
RETREG2, RETREG3, GPAA1, HBD, ELOB, RIC3, CALD1, SART1, PMVK, WIPI1, NUCB1, TPP1, SF3B1, KLF3, DCK, LSM12, CDK5RAP2, NCDN, NDFIP1, CTSA, HBQ1, CD40LG, GSS, PDE12, TMSB15A

Decreased expression (300):
LSP1, GNAI2, JPT2, SPDEF, SORL1, ZNF24, DDX19B, PBX2, B9D2, USF2, ITGB7, NAT8B, GLP1R, WDTC1, SIGLEC7, TCEA2, ARL5A, ATP5MC1, MAX, ASH2L, FGF6, BCL7A, SPARCL1, EBP, MAD2L1BP,
DHRS3, ROBO4, B3GNT3, CS, REEP2, SLC13A4, UBOX5, F7, ZNF197, MBD1, TOLLIP, LRRC61, HMGB1, NIT1, RO60, FICD, LIMA1, RARRES2, SNX27, EDA, SECTM1, FAM107A, SOX13, FCGRT, NFATC1,
ARHGEF15, HGD, NBPF14, GDI2, MSL3, ZNHIT2, LOC220077, ABI2, MTMR11, LY6G6C, C3AR1, SASH3, DAPK2, CFAP410, RASSF7, ALDOAP2, CNNM1, DNAJC22, KAT8, HOXB5, SPI1, NFE2L1, S100A6, SULT1B1, EN1,
PSCA, ADRA2C, ACP2, TRAPPC14, PDX1, IL2RG, PTPN12, H2AX, GAST, PDGFRB, FMO4, LOC254896, GSN-AS1, KIF1C, SMAGP, EHD2, SIRT7, DMBT1, DHX38, TSKS, KLRK1, UCK2, CNOT1, PLA2G2E, R3HCC1,
SCN10A, CHPF, RAB11FIP5, MADCAM1, FZR1, VPS52, CDH15, FBRS, TAF7L, TRPV5, FXR2, PINK1, NCOR2, OR2H1, CDKN1C, PRR7, CNTFR, B3GAT1, ZNF205, BTN3A1, SHC3, IRF7, TNPO3, GABBR1, TRAF3,
ICAM3, DDX11, ADGRB1, RBMS3, MYL6, GPATCH8, RPL27A, DPF1, PABPN1, HGS, TSSK2, NUDT18, MRTFA, LTB4R2, PEX14, S100A12, MBP, GPR27, STK11, DGCR8, SORBS3, KIR2DL5A, EPB42, MYH13, TMEM106C,
COL9A2, SEPT5-GP1BB, CSTA, G6PC2, MORN1, HSPA14, MAT1A, P2RY11, KLHL32, SNRNP40, IVL, CCZ1, MEPCE, ZRSR2, RNF167, ALS2CL, PTP4A1, ANKZF1, CCL13, C1QB, HCP5, PDCD6, KHDRBS1, BAAT, IL33R,
RPL10, AP3B1, FRMPD4, HLA-DRB1, DHRS9, PSME2, FOXB1, RPS11, NSA2, CAMK2B, MSC, CSHL1, ST8SIA3, FLT4, HGFAC, ZFHX2, DUSP13B, RNF39, HDAC6, MRPS18A, GREB1L, P2RX2, TUBA4B, MAP4, CYP46A1,
GABRQ, LITAF, FGF1, HSPB7, PGAP3, RAB22A, NME2, PER1, WARS1, HAB1, MUC3A, ARID1A, AFTPH, MEPE, PDZD7, C4A, SP110, CSF1, FBXO40, EPN1, UNC119, SPATA20, ARHGAP15, CDKN2A, AANAT,
NOL7, FXYD2, MPP2, CYP17A1, IFIT2, AATF, C7orf33, TCF20, CHRM2, ACAD10, CCN5, EFCAB6, UNC93B1, ZKSCAN3, EFNB3, FAM162A, RIPOR2, PIERCE1, RWDD2B, CYTH4, RPS6, DKFZP434A062, MEN1, CMKLR1, RPS10,
PLA2G2D, RPL19, SLC5A3, DUSP9, RPL3L, CHRNA2, PHOX2A, RHBDF2, NEU3, UNC5C, TMEM60, NTN1, TYW1, PKP1, GTF3C1, NSD1, CYC1, SCNN1A, PDE1B, NTSR1, PRRC2A, BCAN, TGM2, NCAPD2, PLLP,
ACOT8, ABO, FBXO42, EPAS1, GPR12, FKBP4, FCMR, RPL7A, LEPROT, PES1, KLHL9, EFEMP2, KLHL29, DIABLO, MLPH, SLC28A1, S1PR4, OR3A3, FAM120C, DUX1, RAD54L2, GLIS1, CHMP7, RHO, MOGAT2
